Organism: Xenopus laevis
Source: Alliance of Genome Resources disease annotations
Evidence codes: IEA electronic annotation

Associated genes (4):
- aicda.L (activation-induced cytidine deaminase L homeolog): marker via orthology, IEA based on AICDA (Hsa)
- aicda.S (activation-induced cytidine deaminase S homeolog): marker via orthology, IEA based on AICDA (Hsa)
- pik3cg.L (phosphatidylinositol-4,5-bisphosphate 3-kinase catalytic subunit gamma L homeolog): implicated via orthology, IEA based on PIK3CG (Hsa)
- pik3cg.S (phosphatidylinositol-4,5-bisphosphate 3-kinase catalytic subunit gamma S homeolog): implicated via orthology, IEA based on PIK3CG (Hsa)

Disease: swine influenza
An influenza that results in infection located in respiratory tract of pigs and humans, has material basis in Influenza C virus (Gammainfluenzavirus influenzae), or has material basis in Influenza A virus (Alphainfluenzavirus influenzae) including subtypes (H1N1, H1N2, H3N1, H3N2, and H2N3), which are transmitted by direct contact with infected pigs. The infection in humans has symptom fever, has symptom lethargy, has symptom lack of appetite, has symptom coughing, has symptom runny nose, has symptom sore throat, has symptom nausea, has symptom vomiting, and has symptom diarrhea.
Identifier: DOID:0050211
Parent terms: is a influenza
